microRNA set: female mating behavior (GO:0060180)
Species: Mus musculus
Database: miEAA, GO Annotations indirect mature

microRNAs (10):
- mmu-miR-344f-5p
- mmu-miR-30b-5p
- mmu-miR-30e-5p
- mmu-miR-30c-5p
- mmu-miR-30a-5p
- mmu-miR-223-3p
- mmu-miR-384-5p
- mmu-miR-26a-5p
- mmu-miR-802-5p
- mmu-miR-30d-5p
